Organism: Homo sapiens
Source: miEAA, GO Annotations indirect mature

microRNAs (3):
hsa-miR-98-5p, hsa-let-7b-5p, hsa-miR-122-3p

microRNA set: [acyl-carrier-protein] S-malonyltransferase activity (GO:0004314)
